mmu-miR-7650-5p
Mus musculus, DIANA-TarBase v9

Targets supported by HITS-CLIP (3):
Dnajc16, Srrm2, Tln1
